Gene list: Neurologic Manifestations
Species: Homo sapiens
Database: Harmonizome dataset CTD Gene-Disease Associations
Link: http://ctdbase.org/detail.go?type=disease&acc=MESH:D009461
Set type: disease
Association: gene-disease associations by manual literature curation
Measurement: association by literature curation

Genes (815):
GDNF, CNDP1, TP73, PITX3, TNF, BCL2, FOS, CASP3, BAX, IL6, APP, HMOX1, MAPK3, MAPK1, CAT, NOS2, IL1B, VEGFA, JUN, TGFB1, IFNG, TP53, BDNF, NFKBIA, ABCB1,
NFE2L2, CDKN2A, CCL2, PTGS2, CDKN1A, CDKN1B, CXCL8, DDIT3, SOD1, FAS, CYP3A4, KCNH2, IGF1, AGT, AKT1, RELA, ALB, MYC, CCND1, NQO1, GSTP1, KLF4, ANXA2, FGF2, GADD45A,
CYP1A1, NR3C1, HSPA5, CREB1, TH, EGFR, NOS3, SOD2, PRL, EGR1, GSR, IL2, CCNB1, ABCC4, DUSP1, MMP9, ABCC2, CASP9, POMC, HSPA1B, MTOR, GSTM1, IL4, NUPR1, HIF1A,
BAG3, ABCC3, FN1, HSF1, HSP90AA1, CIDEB, BCL2L1, MDM2, MMP2, HSPD1, GSK3B, ACHE, CTNNB1, GCLC, ME1, SLC2A3, SRC, GSTT1, MAPK9, XBP1, TRIB3, GCLM, TXNRD1, GSTM3, S100A9,
PON1, ATF3, CLU, BNIP3, VCAM1, PARP1, S100A8, CP, ALDH1A1, ADM, IL10, IL13, CACNA2D1, ASNS, TNFSF10, HSPA1A, LPL, CXCL1, KDR, MAPK8, PPP1R15A, EDN1, GSTA2, MAP2, DRD2,
CXCR4, CYP2D6, UCP1, CASP8, SP1, CPT1A, CAV1, NPPA, ESR1, ERCC2, SQSTM1, ABCC1, OGG1, GLUL, CXCL12, ACO2, GFAP, ABCG2, CYP2E1, RAC1, TYMS, HSPB1, ATP1A1, XRCC5, ECHS1,
CXCL2, MAP2K2, TXN, SPP1, CYP1B1, ITGAM, NFKB1, CCNA2, POU5F1, OPRM1, CRP, PPARG, HSPA8, MMP1, PPARA, JUNB, TAGLN, GAPDH, CCND2, FOSB, G6PD, PXDN, BTG2, GJA1, ATF4,
PFKFB3, ACTB, AVP, GADD45G, GABBR2, HRAS, G6PC1, CDC37, TAT, CYCS, GPX1, CEBPB, PLCG1, DKK1, CYP1A2, CYP7A1, AIFM1, SERPINE1, ATP2A2, FGF1, RUNX2, RGS2, CDC42, PRKCB, MAOB,
ITGB5, ERCC4, FASN, MT3, IL1A, MTR, SLC39A8, TGFA, CASP7, SCD, CCNE1, MT2A, GADD45B, CCNG1, SLC22A4, NOL3, PNP, GCK, CCL3, ANGPTL4, CYP24A1, KRT8, HMOX2, IGF2, ANXA1,
TSHB, CKB, UBE2D2, RTN4, ATF5, NPY, SLC2A1, ATP5F1D, DNAJB9, CSF2, ETS2, CCN2, MAPK14, COL1A1, NR1I2, UGT2B17, ICAM1, CCS, CRYAB, SGK1, SNCA, GDF15, CES1, F3, APOE,
DNAJB1, SLC29A1, PER1, CASP4, INS, AQP3, SOX18, F10, FGFR2, CFL1, SREBF1, TF, CD14, FASLG, SLC3A2, FABP4, MMP3, GRIA1, PRKCZ, RPS6KB1, CES2, SPHK1, COL1A2, LAMC1, SLCO2A1,
LEP, EIF4E, PLS3, CEBPD, SLC22A7, CALR, TAC1, PLG, EP300, ATP7B, TNFSF11, GRIN1, PTK2B, TNFAIP3, F2, PRKCE, GSTA4, REN, SESN2, SLC30A1, PER2, EPO, CEBPA, P4HA1, CAMK2A,
AR, VDAC1, ARNT, KRT18, CYBB, SLC7A5, JAK2, GUCY1B1, GABBR1, PAICS, COMT, FABP1, GRIA2, HMGCR, PRKCA, EPHX1, CCN1, PLTP, TSPO, CDK2, OGDH, CCND3, KLF13, IGFBP2, NGF,
DBH, RB1, GPX3, AMDHD2, NOL6, GCG, CREM, GAD1, LYPLA1, F12, EIF4EBP1, MAOA, PARK7, HSPA1L, DRD3, TOP2A, BAD, ACACB, PDGFRA, CITED2, ITPR1, TLR4, PF4, MMP13, PCNA,
TTR, PPIA, LMNA, VIM, CDK1, ACADM, PYGL, CCL5, CD151, PPP3CB, HSPE1, EEF2, HADHA, CTSB, CDKN1C, MGMT, CHEK1, LEPR, MCL1, RPA1, ELOVL3, STAT3, GRIN2B, SLC2A5, UGT1A6,
FLT1, SLC27A2, SLC31A1, SLC22A8, CASP12, FKBP5, HMGCS2, SET, XRCC6, FOLR1, CD44, GLS, IGF1R, TPM1, ALAD, STAR, KLF2, ACE, ISG15, HDAC4, RAPGEF4, FGF7, CFD, DBI, COL18A1,
SQLE, HUS1, SLC38A10, SP3, PDK4, ST13, LGALS8, RGS4, CDK4, PROC, MIF, PRNP, TNFRSF10B, BIRC5, GAST, PSEN1, RPL26, JUND, ANXA4, ABCC6, LHB, BCL6, ETFB, HSF2, RAN,
FADS1, HERPUD1, PCK2, HIGD1A, PLA2G2A, HLA-DMB, ADRB3, LDHA, AKT2, UGDH, LSP1, NR4A1, EGF, CASP6, GSTM5, IGFBP4, CA2, RAMP2, COL12A1, IL2RB, SERPINC1, HTR1A, AHR, TGFBI, THBS1,
EPHX2, BIRC3, APEX1, RAMP1, PTH, PKLR, P4HB, RRM2B, BCL2L2, ACACA, TNFRSF1A, NDUFS2, FTH1, ANGPT2, IFITM1, PRDX1, MT-CO1, CX3CL1, CD38, ABCB11, SLC7A11, PDYN, CDKN2C, BCL2L11, CRH,
MAP2K1, DNAJA1, C5, TPI1, CDKN2B, RPL37, TNFAIP6, ACOX1, MGST1, CYP7B1, SLC11A2, SERPINB2, AHCY, CFTR, CDKN3, CYP3A5, SLC22A5, COL3A1, CD36, CLN8, CYP2C9, CHEK2, IL1RN, TFDP1, SULT1A1,
IL18, TGFB2, BRCA1, CST7, MRAP, EIF2B4, VDR, FADS2, S100A4, S100A6, NDRG1, SOCS3, SLC6A4, STAT1, HNF4A, FGF12, HES1, SFTPB, GEM, ACADL, BACE1, SELENOP, HBB, TSC22D3, G0S2,
PCK1, BMAL1, GAMT, HTRA1, ALDOA, LY6D, TFRC, OCLN, CD47, E2F1, SLC22A2, ITIH2, HOMER1, IFNGR1, NCAM1, LGALS1, UBE2C, KRAS, XIAP, MUC1, ARFIP1, GLUD1, DPYD, HMGCS1, ERP29,
PAX6, MT-ATP6, MGAT2, EIF2AK3, GSS, SLC22A1, ARHGDIA, ID2, S100A11, ODC1, MPO, SC5D, KCNJ6, MCF2L, RPL32, NUCKS1, PMAIP1, MBP, SLCO2B1, NR1D2, CAV3, FHL1, ECI1, TIMP2, AQP1,
NR4A2, PDIA3, PGD, ITGB3BP, GSTA1, PAK2, MYL1, NDRG2, DUSP4, SLC1A5, YWHAZ, FOXP3, SLC12A3, SYP, RORA, SLC9A1, SLC2A2, IRF1, PRDX2, EGR2, SLC4A2, ACOT7, CASP1, ALOX5AP, LCAT,
KLF6, PDF, DNAH7, SPARC, KPNA2, PIR, RRAS, PTGS1, PON2, CHAT, ACP5, F5, ARRB1, CACNA1A, RNASEH2A, MAP4, CD74, CCNF, NOS1, HDC, NEFM, CHAC1, UBC, TKT, RPL3,
MT1A, SDC4, MYL9, TGFBR2, CPT2, RAF1, AMY2A, YTHDF2, CDC34, ITIH4, PPBP, ARF1, HNRNPA1, PRIM2, CTTN, WEE1, LIPC, CD40, PLA2G4A, ASS1, S100A10, SLC10A2, FDX1, RPL7, GNE,
GSDME, RAD51, PENK, TIMP3, PECAM1, MT-ND4, ITGB1, PRKCG, FYN, NFKBIB, ADAMTS1, XRCC1, HSD11B2, GSTM2, RARA, RHOA, CD9, PTK2, HSD17B2, BBC3, SCN5A, NDUFS1, RPL23, TPP1, FBLN5,
ID3, PTHLH, GSTA3, ACAA2, CBS, CCNC, MT-CO2, ACSL6, OTC, ANXA5, FSHB, TERT, EZR, SUCLG1, KAT2B, HRK, IFNA1, CAD, KCNJ2, CDK5, DBN1, NR1H2, TLR2, IL1R2, KEAP1,
ARL6IP5, ITGAX, SRGN, CACNA1C, RBPMS, ID1, INHBE, NFIL3, CFLAR, HADH, EEF1A1, DNMT3A, SERPINH1, JAG1, TTL, MRPS12, ABI2, HLA-DRA, ENDOG, NBN, VDAC2, GPAT3, ECH1, CSF1, SRXN1,
CYP11A1, CCNB2, CD8A, BDH1, UCHL1, GLA, ANP32A, TRAF6, PTEN, PLAT, ABCC11, MTF2, CDX2, CYP2U1, GDPD1, HSD17B4, JAK1, NT5M, DPP4, AFP, PDLIM7, NOCT, PSMD1, PHYH, PLD1,
ATP1B1, INSIG1, EDNRB, EDN3, USP18, CSRP3, SMC4, IHH, DCX, SND1, DRD1, HSP90B1, VLDLR, ALPL, CYP26A1, ANXA3, GNA11, TNC, CELSR1, TCEAL9, OS9, GAD2, PLSCR1, ST3GAL2, BACH1,
UGT2A3, SCARF2, CACNG5, CDHR5, THRSP, KLF9, TGFB3, NTRK1, IDH3A, YWHAG, IKBKB, SLC30A3, PDE7B, SYCP3, KIFC3, TIMP1, ENO1, AKR1B1, PDE4B, PNPLA6, PLAUR, TRADD, AKR7A3, BECN1, SLC1A2,
ALG2, PRKCSH, KAT6B, PKD1, PEX19, RPL28, PRKAG2, OAZ3, PLIN2, PGF, HGF, PRKN, APOA4, ELOVL5, SMAD1
